Organism: Mus musculus
Source: MSigDB 2026.2.Mm, GO biological process

Members (9):
Nop9, Rrp9, Rcl1, Kri1, Fcf1, Rpp40, Rrs1, Abt1, Rps21

Set: GOBP_ENDONUCLEOLYTIC_CLEAVAGE_IN_ITS1_TO_SEPARATE_SSU_RRNA_FROM_5_8S_RRNA_AND_LSU_RRNA_FROM_TRICISTRONIC_RRNA_TRANSCRIPT_SSU_RRNA_5_8S_RRNA_LSU_RRNA
endonucleolytic cleavage in ITS1 to separate SSU-rRNA from 5.8S rRNA and LSU-rRNA from tricistronic rRNA transcript (SSU-rRNA, 5.8S rRNA, LSU-rRNA)
Exact source: GO:0000447
